Organism: Xenopus laevis
Source: Gene Ontology annotations
Aspect: biological process
Evidence codes: ISS sequence or structural similarity

Genes annotated directly (2):
- itgb1.L (integrin subunit beta 1 L homeolog): acts upstream of or within, ISS
- itgb1.S (integrin subunit beta 1 S homeolog): acts upstream of or within, ISS

GO term: myoblast fusion
A process in which non-proliferating myoblasts fuse to existing fibers or to myotubes to form new fibers. A myoblast is a mononucleate cell type that, by fusion with other myoblasts, gives rise to the myotubes that eventually develop into skeletal muscle fibers.
Identifier: GO:0007520
Parent terms: is a syncytium formation by cell-cell fusion; part of myotube differentiation
